PMC7927998-2020 249243 SLOMA SUPPL TAB2.xls-UP Coding patient2-ITGAL
Homo sapiens, Enrichr library Rummagene signatures

Study: PMC7927998
Set type: gene sets mined from supplementary tables of open-access papers
Resource: https://rummagene.com/

Labelled up (189):
ACP5 ADRB2 AHR ALG10 ALG10B ANG APOC2 APOC4 ARID5B ARL4C BMP6 C1QA C1QB C1QC C1QL3 C3AR1 C5AR1 CABCOCO1 CACHD1 CAV1 CBLN2 CCDC126 CCL15 CCL18 CCL2
CCL23 CCL3 CCL3L1 CCL3L3 CD14 CHRNA6 CHRNB4 CKS1B CLDND1 CNR2 CNTNAP2 COL5A1 COLEC12 COMMD3 CPEB2 CRIP1 CX3CR1 CXCL5 CXCL6 CYP1B1 DCSTAMP DPP4 EREG EVI2A FCER1G
FGF17 FOXP1 GAL3ST2 GDF10 GLMP GPNMB GPR65 GSTT2 GSTT2B GYPA GYPB GYPE GZMB GZMH H4C1 H4C11 H4C12 H4C13 H4C14 H4C15 H4C16 H4C2 H4C3 H4C4 H4C5
H4C6 H4C8 H4C9 HEG1 HOXA3 HOXA4 HOXA5 HOXA6 HOXA7 HOXA9 HOXB2 HOXB3 HOXB5 HOXB6 HOXC4 HTR1F IER3 IL23R IL5RA IRF7 ITGB8 JPH1 KDELR3 KIAA0513 KRTCAP2
LAX1 LGMN LMO4 LOX LPXN LUM LY96 LYPD6B LYSET MECOM MEI1 MEIS1 MFAP3 MMP1 MS4A2 MS4A4A MS4A4E MT1X MT2A MTCL1 MTMR9 MYL9 MZB1 OGN ORMDL2
OSBPL6 OXT P2RY10 P2RY14 PBX3 PCBP4 PCDH9 PDE3A PF4 PF4V1 PLA2G4A PLPP1 PLXDC2 PPBP PRSS1 PRSS2 PRSS23 PRSS3 PRSS3P2 PSMB9 PTGER2 PTGER3 PTGIS REL REN
RFX8 RLN1 RLN2 RNASE4 RNASE6 RNF220 RTN4RL2 RUNX2 S100A10 S100A9 S1PR2 SCN2A SEC61G SEL1L3 SELENOW SELP SERINC2 SERP2 SFRP5 SGK1 SH2D6 SKIDA1 SLC18A2 SLC67A1 SMARCD3
SPAG6 STARD9 STRIP2 TAFA2 TMEM132E TMSB15A TOX TRPS1 TSACC TSLP VCAN ZDHHC24 ZMYND12 ZNF503
